Transcription factor: CEBPZ (CCAAT enhancer binding protein zeta)
Species: Homo sapiens
Database: ChEA3 tissue library, endocrine glands
Content: genes co-expressed with the factor in samples of this tissue

Co-expressed genes (300):
LSG1, BEND6, LINC01347, NUP160, CDK12, CHORDC1, AGMAT, GTPBP4, RNF2, TMEM200A, THAP12, PSMD11, POLE2, NAT10, SMARCAD1, CLP1, WDR77, SEC23IP, PPP2R3A, TXLNG, GRPEL1, CCDC82, LRPPRC, PPAN, SLC35D1,
KIAA1586, SENP1, OTULIN, MPHOSPH10, WDCP, SRPRB, RBM12, VRK1, PAK1IP1, PHTF1, NOL8, ODR4, ANKRD17, BAG2, RANBP9, IPO5, ABCF2, MTF2, SRPK1, AKAP8, ENTPD7, SLC36A4, SNAI2, MCF2, RSBN1,
P3H2, ZNF189, NUP107, WDR36, NUDCD1, FANCM, RNF25, DPH3, NOL11, RP11-449H3.3, GFM1, SQLE, NOP14, GNPDA2, HBS1L, B4GALT5, CCDC18, CCDC93, NAA15, U2SURP, TNPO3, DHX15, FERRY3, DNAJA2, P2RX6,
EYS, UTP23, TMEM209, ILF2, NUFIP1, DDX10, OPA1, KRT18P60, ZMYM1, CLNS1A, MMADHC, ZNF143, OTUD6B, TGIF2-RAB5IF, RP11-290L1.4, DNTTIP2, AGK, MYC, OR4F13P, CIT, ZNF92, SLBP, SMG8, RNGTT, MCFD2,
GTF3C3, TTI1, ZSCAN20, VBP1, ANKRD50, RHOBTB3, DESI2, ARHGAP28, SNAPC5, RTN4IP1, CDC7, VWA3B, RSF1, SMIM13, MTF1, RBBP5, RNF103-CHMP3, ZNF695, SLITRK1, PTPRH, ZNF28, NUP133, ZNF609, KIF18B, TFAM,
MOSPD2, ROBO1, KPNA6, DIPK2A, DDX21, SLC25A32, SLF1, COPS2, VWC2L, NANP, KIF14, MNAT1, PDCD11, NEDD1, BZW1, SAP130, USP16, IGF2BP3, EMC1, XRN2, SPTY2D1, LCORL, TSLIG2, USP45, SASS6,
MRPL39, POLR3D, CPED1, PATL1, ZNF202, KATNAL1, RP3-468K18.6, METTL4, CYP51A1, MCCC1, PDSS1, SLC35D4, MTRR, SYAP1, ZFR, SCML1, FASTKD2, WRAP73, MME, RP11-529K1.3, RPGR, WRN, FBXO10, CERS6, PRPF40A,
GRAMD1B, SCYL2, LACTB2, RP11-111H13.1, FOXC1, FBN2, FASTKD5, MB21D2, USPL1, TLK2, RPS6KC1, LRP12, C8orf58, TMEM97, YARS1, MASTL, TTLL4, RCC1, HIC2, UTP25, AP000304.12, GEMIN5, NRAS, NXT2, TLCD5,
ESF1, GTPBP10, KNTC1, KCNMB2, EYA4, PTPN1, SLC7A1, NOC3L, DCTN5, NOS1AP, MEX3A, BRIX1, ZFYVE16, BAZ1A, LEMD3, LSS, OTUD3, ACLY, NTMT1, CTDSPL2, MRPL35, CSNK1G3, NDUFA10, CHD1, STRN,
RAE1, KPNA3, MAT1A, ZBTB43, ZMYM4, SGO1, LINC02693, USP47, PMCHL1, FRMD6, STK11IP, CEP85, RBM34, MAK16, RYBP, SURF4, ETF1, METAP2, WDHD1, CCNT1, ZNF281, TXNL4B, FUBP1, PFN4, ELF4,
GNA13, PLB1, ANKRD30A, JARID2, NUBP1, PRPF4, HSPA13, ZNF654, AHRR, ATP6V1E1, CDK6, AC073551.1, PGBD1, PEX3, HMGCR, MAPK6, KIF2C, SOAT1, GAS2L3, PRKD3, WASHC2FP, INSIG1, KATNA1, PSPC1, SLC2A12,
LIN28B, TTK, RP11-74C1.2, RP11-203I2.2, GXYLT1P5, NUDT21, GRAMD4P7, OGFOD1, DCP2, DCAF13, RP11-266I3.1, BDNF, CFAP157, TENM3, CCNE1, SLFNL1, RP11-752P2.2, EXOSC5, C21orf91, GTF2H1, PTP4A1, MSMO1, NAPG, CTD-2583A14.10, PUS7
